Gene set: D-Glucose (HMDB00122)
Species: Homo sapiens
Database: Enrichr library HMDB Metabolites
Set type: enzymes and proteins linked to a metabolite
Resource: http://www.hmdb.ca/downloads

Genes (26):
ADPGK, AGL, B4GALT1, B4GALT2, G6PC1, G6PC2, GAA, GANAB, GANC, GBA1, GBA3, GCK, GCKR, GLA, GPI, HK1, HK2, HK3, LALBA, LCT, MGAM, MOGS, PGM1, SI, SLC2A1,
TREH
